Organism: Homo sapiens
Source: KEA3, BioGRID 2021 library
Content: binding partners from BioGRID

Interacting proteins (19):
AIP, BCAN, BIRC2, CDC37, CLTA, FADD, FKBP5, GOLGB1, NXF1, PLEKHA4, RBCK1, SHARPIN, TANK, TNIP1, TNIP2, TRADD, TRAF2, VCP, WDR82

Kinase: ULK3 (unc-51 like kinase 3)
